# Osteoarthrosis

Organism: Homo sapiens
Source: Enrichr library PheWeb 2019
Set type: genes mapped to variants associated with a trait
Resource: http://pheweb.sph.umich.edu/

Genes (27):
ACOT11, ATF7IP2, CDH2, CDK15, CUL1, EMCN, FLJ00325, FRG1, FZD7, GABRG1, LUZP2, MAP4K4, MAT2B, MYH6, MYH7, PCDH7, PIWIL4, PTS, QTMAN, RAB3B, RADIL, RNASE4, RP11-553A10.1, SLC4A7, SLIT3,
SSBP3, TOX3
